# 2-oxoglutarate decarboxylation to succinyl-CoA

Organism: Canis lupus familiaris
Source: Gene Ontology annotations
Aspect: biological process
Evidence codes: IEA electronic annotation

The chemical reactions and pathways resulting in the formation of succinyl-CoA from 2-oxoglutarate.  In most organisms, this pathway is part of the TCA cycle and comprises a series of three reactions carried out by a multisubunit complex called the '2-oxoglutarate dehydrogenase complex', even though 2-oxoglutarate dehydrogenase activity describes only one of those reactions. The combination of the three reactions can be summarized as: 2-oxoglutarate + coenzyme A + NAD+ -> succinyl-CoA + CO2 + NADH.

Genes annotated directly (3):
- DLD (dihydrolipoamide dehydrogenase): involved in, IEA
- OGDH (oxoglutarate dehydrogenase): involved in, IEA
- DLST (dihydrolipoamide S-succinyltransferase): involved in, IEA

Identifier: GO:0120551
Synonyms: 2-ketoglutarate dehydrogenase system; 2-oxoglutarate dehydrogenase system; 2alpha-ketoglutarate dehydrogenase system
Parent terms: is a 2-oxoglutarate metabolic process; is a succinyl-CoA biosynthetic process; part of tricarboxylic acid cycle
